Organism: Homo sapiens
Source: Harmonizome dataset PID Pathways
Set type: pathway
Association: protein-pathway associations from curated pathways
Measurement: association by literature curation

Genes (35):
- ATF4 (activating transcription factor 4)
- BGLAP (bone gamma-carboxyglutamate protein)
- CCL2 (C-C motif chemokine ligand 2)
- CCNA2 (cyclin A2)
- CCND1 (cyclin D1)
- COL1A2 (collagen type I alpha 2 chain)
- CXCL8 (C-X-C motif chemokine ligand 8)
- DCN (decorin)
- DMTF1 (cyclin D binding myb like transcription factor 1)
- EP300 (EP300 lysine acetyltransferase)
- FOSL1 (FOS like 1, AP-1 transcription factor subunit)
- GJA1 (gap junction protein alpha 1)
- HMOX1 (heme oxygenase 1)
- IL6 (interleukin 6)
- ITGB4 (integrin subunit beta 4)
- IVL (involucrin)
- JUN (Jun proto-oncogene, AP-1 transcription factor subunit)
- JUNB (JunB proto-oncogene, AP-1 transcription factor subunit)
- JUND (JunD proto-oncogene, AP-1 transcription factor subunit)
- LAMA3 (laminin subunit alpha 3)
- LIF (LIF interleukin 6 family cytokine)
- MGP (matrix Gla protein)
- MMP1 (matrix metallopeptidase 1)
- MMP2 (matrix metallopeptidase 2)
- MMP9 (matrix metallopeptidase 9)
- NFATC1 (nuclear factor of activated T cells 1)
- NFATC2 (nuclear factor of activated T cells 2)
- NFATC3 (nuclear factor of activated T cells 3)
- NOS3 (nitric oxide synthase 3)
- PLAU (plasminogen activator, urokinase)
- PLAUR (plasminogen activator, urokinase receptor)
- SP1 (Sp1 transcription factor)
- THBD (thrombomodulin)
- TXLNG (taxilin gamma)
- USF2 (upstream transcription factor 2, c-fos interacting)

Gene set: Validated transcriptional targets of AP1 family members Fra1 and Fra2
Link: http://public.ndexbio.org/#/network/76d028a7-6196-11e5-8ac5-06603eb7f303
